Phenotype: resistance to chemicals: decreased (doxorubicin) (part 3 of 3)
Species: Saccharomyces cerevisiae S288C
Database: Saccharomyces Genome Database phenotype annotations
Parent terms: is a resistance to chemicals: decreased

Genes whose perturbation gives this phenotype, continued:
- WHI3: null, homozygous diploid, systematic mutation set, slow growth in the presence of 50 ug/ml doxorubicin PMID:19503795
- RTS2: null, heterozygous diploid, systematic mutation set PMID:14718172
- KGD2: null, heterozygous diploid, systematic mutation set PMID:14718172
- YLR374C: null, homozygous diploid, systematic mutation set, slow growth in the presence of 50 ug/ml doxorubicin PMID:19503795
- CTA1: null, heterozygous diploid, systematic mutation set PMID:14718172
- RPL20B: null, homozygous diploid, systematic mutation set, no growth in the presence of 25 ug/ml doxorubicin PMID:19503795
- MCK1: null, homozygous diploid, systematic mutation set, slow growth in the presence of 50 ug/ml doxorubicin PMID:19503795; reduction of function, systematic mutation set PMID:34663920
- HER2: null, heterozygous diploid, systematic mutation set PMID:14718172
- MTC7: null, homozygous diploid, systematic mutation set, no growth in the presence of 50 ug/ml doxorubicin; partial growth inhibition in the presence of 25 u PMID:19503795
- SSD1: null, heterozygous diploid, systematic mutation set PMID:14718172
- MAC1: null, systematic mutation set, hypersensitive; 100-1000 fold decrease in survival relative to wildtype PMID:18056469
- PER1 (Per1p): null, homozygous diploid, systematic mutation set, no growth in the presence of 25 ug/ml doxorubicin PMID:19503795
- AFT1: null, homozygous diploid, systematic mutation set, slow growth in the presence of 50 ug/ml doxorubicin PMID:19503795
- MDM35: null, homozygous diploid, systematic mutation set, no growth in the presence of 50 ug/ml doxorubicin; partial growth inhibition in the presence of 25 u PMID:19503795; null, homozygous diploid PMID:25998939
- TKL1 (transketolase TKL1): null, homozygous diploid, competitive growth PMID:16738548; null, homozygous diploid, systematic mutation set, slow growth in the presence of 50 ug/ml doxorubicin PMID:19503795
- RPL39 (60S ribosomal protein eL39 RPL39): null, homozygous diploid, systematic mutation set, no growth in the presence of 50 ug/ml doxorubicin; partial growth inhibition in the presence of 25 u PMID:19503795
- YDJ1: null, systematic mutation set, hypersensitive; 100-1000 fold decrease in survival relative to wildtype PMID:18056469; null, homozygous diploid, systematic mutation set, no growth in the presence of 50 ug/ml doxorubicin; partial growth inhibition in the presence of 25 u PMID:19503795
- PEX13: null, heterozygous diploid, systematic mutation set PMID:14718172
- RRP9: null, heterozygous diploid, systematic mutation set PMID:14718172
- IMA1: null, heterozygous diploid, systematic mutation set PMID:14718172
- YOR200W: null, homozygous diploid, systematic mutation set, slow growth in the presence of 50 ug/ml doxorubicin PMID:19503795
- YPR003C: null, heterozygous diploid, systematic mutation set PMID:14718172
- DNF2: null, heterozygous diploid, systematic mutation set PMID:14718172
- ARP5: null, homozygous diploid, systematic mutation set, no growth in the presence of 50 ug/ml doxorubicin; partial growth inhibition in the presence of 25 u PMID:19503795
- YOR309C: null, homozygous diploid, systematic mutation set, slow growth in the presence of 50 ug/ml doxorubicin PMID:19503795
- IME1: null, homozygous diploid, systematic mutation set, slow growth in the presence of 50 ug/ml doxorubicin PMID:19503795
- SVL3: null, heterozygous diploid, systematic mutation set PMID:14718172
- VPR1: null, heterozygous diploid, systematic mutation set PMID:24360837
- KRE1: null, homozygous diploid, competitive growth PMID:16738548
- RAD52: null, systematic mutation set, hypersensitive; 100-1000 fold decrease in survival relative to wildtype PMID:18056469; null, homozygous diploid, systematic mutation set, no growth in the presence of 25 ug/ml doxorubicin PMID:19503795; null, homozygous diploid, systematic mutation set PMID:24360837
- RPS6A: null, homozygous diploid, systematic mutation set, slow growth in the presence of 50 ug/ml doxorubicin PMID:19503795
- EAF1: null, heterozygous diploid, systematic mutation set PMID:14718172
- ERG3: null, systematic mutation set, sensitive; 10-100 fold decreased survival relative to wildtype PMID:18056469
- SAC3: null, homozygous diploid, systematic mutation set, no growth in the presence of 50 ug/ml doxorubicin; partial growth inhibition in the presence of 25 u PMID:19503795
- RHO1: null, heterozygous diploid, systematic mutation set PMID:14718172
- GCN5 (histone acetyltransferase GCN5): null, homozygous diploid, systematic mutation set, slow growth in the presence of 50 ug/ml doxorubicin PMID:19503795
- VTS1: null, homozygous diploid, systematic mutation set, slow growth in the presence of 50 ug/ml doxorubicin PMID:19503795
- YHR095W: null, heterozygous diploid, systematic mutation set PMID:14718172
- RAD14: null, heterozygous diploid, systematic mutation set PMID:14718172
- XKS1: null, heterozygous diploid, systematic mutation set PMID:14718172
- ISA1 (Fe-binding Fe/S cluster assembly protein ISA1): null, homozygous diploid, systematic mutation set, slow growth in the presence of 50 ug/ml doxorubicin PMID:19503795
- NGR1: null, heterozygous diploid, systematic mutation set PMID:14718172
- SNF5: null, homozygous diploid, systematic mutation set, no growth in the presence of 25 ug/ml doxorubicin PMID:19503795
- PAP2: null, homozygous diploid, systematic mutation set, slow growth in the presence of 50 ug/ml doxorubicin PMID:19503795
- VMA22: null, homozygous diploid, systematic mutation set, slow growth in the presence of 50 ug/ml doxorubicin PMID:19503795
- YKR073C: null, homozygous diploid, competitive growth PMID:16738548; null, homozygous diploid, systematic mutation set, slow growth in the presence of 50 ug/ml doxorubicin PMID:19503795; null, homozygous diploid, systematic mutation set PMID:24360837
- YDR341C: null, heterozygous diploid, systematic mutation set PMID:14718172
- NBP2: null, homozygous diploid, competitive growth PMID:16738548; null, systematic mutation set, slightly sensitive; 2-10 fold decreased survival relative to wildtype PMID:18056469; null, homozygous diploid, systematic mutation set, slow growth in the presence of 50 ug/ml doxorubicin PMID:19503795
- SEC53: null, heterozygous diploid, systematic mutation set PMID:14718172
- BUD20: null, homozygous diploid, systematic mutation set, slow growth in the presence of 50 ug/ml doxorubicin PMID:19503795
- YPL025C: null, heterozygous diploid, systematic mutation set PMID:14718172
- AOS1: null, heterozygous diploid, systematic mutation set PMID:14718172
- FRE6: null, heterozygous diploid, systematic mutation set PMID:14718172
- SKY1: null, homozygous diploid, systematic mutation set, slow growth in the presence of 50 ug/ml doxorubicin PMID:19503795; reduction of function, systematic mutation set PMID:34663920
- ERG4: null, homozygous diploid, systematic mutation set, no growth in the presence of 25 ug/ml doxorubicin PMID:19503795
- ABZ2: null, heterozygous diploid, systematic mutation set PMID:14718172
- PGD1: null, homozygous diploid, systematic mutation set, no growth in the presence of 25 ug/ml doxorubicin PMID:19503795
- SAE2: null, homozygous diploid, competitive growth PMID:16738548; null, homozygous diploid, systematic mutation set, slow growth in the presence of 50 ug/ml doxorubicin PMID:19503795; null, homozygous diploid, systematic mutation set PMID:24360837
- SUV3: null, homozygous diploid, systematic mutation set, no growth in the presence of 25 ug/ml doxorubicin PMID:19503795
- ATG12 (Atg12p): null, heterozygous diploid, systematic mutation set PMID:14718172
- YOR053W: null, heterozygous diploid, systematic mutation set PMID:14718172
- SNF3: null, homozygous diploid, competitive growth PMID:16738548
- PCD1: null, heterozygous diploid, systematic mutation set PMID:14718172
- RPP1B: null, homozygous diploid, systematic mutation set, slow growth in the presence of 50 ug/ml doxorubicin PMID:19503795
- DHH1 (DExD/H-box ATP-dependent RNA helicase DHH1): null, homozygous diploid, systematic mutation set, no growth in the presence of 50 ug/ml doxorubicin; slight growth inhibition in the presence of 25 ug PMID:19503795
- NSG1: reduction of function, systematic mutation set PMID:34663920
- RAD54: null, homozygous diploid, systematic mutation set, no growth in the presence of 50 ug/ml doxorubicin; partial growth inhibition in the presence of 25 u PMID:19503795; null, homozygous diploid, systematic mutation set PMID:24360837
- AFT2: null, heterozygous diploid, systematic mutation set PMID:14718172
- RPL20A: null, homozygous diploid, systematic mutation set, slow growth in the presence of 50 ug/ml doxorubicin PMID:19503795
- STH1: null, heterozygous diploid, systematic mutation set PMID:24360837
- MER1 (Mer1p): null, heterozygous diploid, systematic mutation set PMID:14718172
- MIG2 (Mig2p): null, heterozygous diploid, systematic mutation set PMID:14718172
- DLT1: null, homozygous diploid, systematic mutation set, slow growth in the presence of 50 ug/ml doxorubicin PMID:19503795
- EMC6: null, homozygous diploid, systematic mutation set, slow growth in the presence of 50 ug/ml doxorubicin PMID:19503795
- UFD2: null, homozygous diploid, systematic mutation set, slow growth in the presence of 50 ug/ml doxorubicin PMID:19503795
- FMP16: null, heterozygous diploid, systematic mutation set PMID:14718172
- QCR9: null, heterozygous diploid, systematic mutation set PMID:14718172
- HIT1: null, homozygous diploid, systematic mutation set, no growth in the presence of 50 ug/ml doxorubicin; partial growth inhibition in the presence of 25 u PMID:19503795
- COQ4 (ubiquinone biosynthesis protein COQ4): null, heterozygous diploid, systematic mutation set PMID:14718172
- ARL1: null, homozygous diploid, competitive growth PMID:16738548
- PIG1 (protein phosphatase regulator PIG1): null, heterozygous diploid, systematic mutation set PMID:14718172
- HTL1 (Htl1p): null, systematic mutation set, slightly sensitive; 2-10 fold decreased survival relative to wildtype PMID:18056469; null, homozygous diploid, systematic mutation set, slow growth in the presence of 50 ug/ml doxorubicin PMID:19503795
- YLR235C: null, homozygous diploid, systematic mutation set, no growth in the presence of 25 ug/ml doxorubicin PMID:19503795
- PHO85: null, homozygous diploid, systematic mutation set, no growth in the presence of 25 ug/ml doxorubicin PMID:19503795
- DIA1: null, heterozygous diploid, systematic mutation set PMID:24360837
- SPT21: null, homozygous diploid, systematic mutation set, slow growth in the presence of 50 ug/ml doxorubicin PMID:19503795
- CTF4: null, homozygous diploid, systematic mutation set, no growth in the presence of 25 ug/ml doxorubicin PMID:19503795
- RAD53: null, heterozygous diploid, systematic mutation set PMID:14718172
- MLO127: null, heterozygous diploid, systematic mutation set PMID:24360837
- YCL007C: null, homozygous diploid, systematic mutation set, no growth in the presence of 25 ug/ml doxorubicin PMID:19503795; null, heterozygous diploid, systematic mutation set PMID:24360837
- HEK2 (Hek2p): null, heterozygous diploid, systematic mutation set PMID:14718172
- DOC1: null, homozygous diploid, systematic mutation set, no growth in the presence of 50 ug/ml doxorubicin; partial growth inhibition in the presence of 25 u PMID:19503795
- UAF30: null, systematic mutation set, slightly sensitive; 2-10 fold decreased survival relative to wildtype PMID:18056469; null, homozygous diploid, systematic mutation set, no growth in the presence of 25 ug/ml doxorubicin PMID:19503795
- KAP120: null, heterozygous diploid, systematic mutation set PMID:14718172
- CTK1: null, homozygous diploid, systematic mutation set, no growth in the presence of 25 ug/ml doxorubicin PMID:19503795
- YGR160W: null, homozygous diploid, systematic mutation set, no growth in the presence of 50 ug/ml doxorubicin; partial growth inhibition in the presence of 25 u PMID:19503795
- VMA6: null, homozygous diploid, systematic mutation set, no growth in the presence of 50 ug/ml doxorubicin; partial growth inhibition in the presence of 25 u PMID:19503795
- RPL35A: null, homozygous diploid, systematic mutation set, no growth in the presence of 25 ug/ml doxorubicin PMID:19503795
- BRE5: null, homozygous diploid, competitive growth PMID:16738548
- VAN1: null, homozygous diploid, systematic mutation set, no growth in the presence of 50 ug/ml doxorubicin; partial growth inhibition in the presence of 25 u PMID:19503795
- RPS31: null, heterozygous diploid, systematic mutation set PMID:14718172
- MAY24: null, homozygous diploid, competitive growth PMID:16738548
- ATG40: null, homozygous diploid, systematic mutation set, no growth in the presence of 25 ug/ml doxorubicin PMID:19503795
- PBP1: null, homozygous diploid, competitive growth PMID:16738548; null, systematic mutation set, sensitive; 10-100 fold decreased survival relative to wildtype PMID:18056469; null, homozygous diploid, systematic mutation set, slow growth in the presence of 50 ug/ml doxorubicin PMID:19503795
- CTK3: null, homozygous diploid, systematic mutation set, no growth in the presence of 50 ug/ml doxorubicin; partial growth inhibition in the presence of 25 u PMID:19503795
- YGR045C: null, heterozygous diploid, systematic mutation set PMID:14718172
- TSR2: null, homozygous diploid, systematic mutation set, no growth in the presence of 50 ug/ml doxorubicin; partial growth inhibition in the presence of 25 u PMID:19503795
- SCW11: null, heterozygous diploid, systematic mutation set PMID:14718172
- MLH1: null, heterozygous diploid, systematic mutation set PMID:14718172
- ACO1: null, homozygous diploid, systematic mutation set, no growth in the presence of 50 ug/ml doxorubicin; partial growth inhibition in the presence of 25 u PMID:19503795
- THI80: null, heterozygous diploid, systematic mutation set PMID:14718172
- ATF2: null, heterozygous diploid, systematic mutation set PMID:14718172
- SWI6: null, heterozygous diploid, systematic mutation set PMID:14718172; null, systematic mutation set, sensitive; 10-100 fold decreased survival relative to wildtype PMID:18056469; null, homozygous diploid, systematic mutation set, no growth in the presence of 50 ug/ml doxorubicin; slight growth inhibition in the presence of 25 ug PMID:19503795
- HCR1: null, homozygous diploid, systematic mutation set, slow growth in the presence of 50 ug/ml doxorubicin PMID:19503795
- CHA4: null, heterozygous diploid, systematic mutation set PMID:14718172
- COX20: null, heterozygous diploid, systematic mutation set PMID:14718172
- HLJ1: null, heterozygous diploid, systematic mutation set PMID:14718172
- OPI11 (Dubious open reading frame; unlikely to encode a functional protein, based on available experimental and comparative sequence data; largely overlaps verified gene RPL43A/YPR043W; deletion confers sensitivity to GSAO): null, homozygous diploid, systematic mutation set, no growth in the presence of 25 ug/ml doxorubicin PMID:19503795
- SRS2: null, homozygous diploid, competitive growth PMID:16738548; null, homozygous diploid, systematic mutation set, slow growth in the presence of 50 ug/ml doxorubicin PMID:19503795
- ELC1: null, heterozygous diploid, systematic mutation set PMID:14718172
- SEM1: null, homozygous diploid, systematic mutation set, slow growth in the presence of 50 ug/ml doxorubicin PMID:19503795
- SNF11 (Snf11p): null, heterozygous diploid, systematic mutation set PMID:14718172
- PKR1: null, homozygous diploid, systematic mutation set, no growth in the presence of 50 ug/ml doxorubicin; partial growth inhibition in the presence of 25 u PMID:19503795
- BSD2: null, homozygous diploid, competitive growth PMID:16738548
- ATC1: null, heterozygous diploid, systematic mutation set PMID:14718172
- RAD6: null, homozygous diploid, systematic mutation set, slow growth in the presence of 50 ug/ml doxorubicin PMID:19503795
- GON7: null, homozygous diploid, systematic mutation set, no growth in the presence of 50 ug/ml doxorubicin; partial growth inhibition in the presence of 25 u PMID:19503795
- DAK2: null, heterozygous diploid, systematic mutation set PMID:14718172
- DBP3: null, systematic mutation set, slightly sensitive; 2-10 fold decreased survival relative to wildtype PMID:18056469
- APC5: null, heterozygous diploid, systematic mutation set PMID:14718172
- CCW12: null, homozygous diploid, systematic mutation set, no growth in the presence of 50 ug/ml doxorubicin; partial growth inhibition in the presence of 25 u PMID:19503795
- RPL9B: null, homozygous diploid, systematic mutation set, slow growth in the presence of 50 ug/ml doxorubicin PMID:19503795
- MSH1: null, systematic mutation set, slightly sensitive; 2-10 fold decreased survival relative to wildtype PMID:18056469
- ERG24: null, homozygous diploid, systematic mutation set, slow growth in the presence of 50 ug/ml doxorubicin PMID:19503795
- PRO1: null, heterozygous diploid, systematic mutation set PMID:14718172; null, homozygous diploid, systematic mutation set, no growth in the presence of 50 ug/ml doxorubicin; slight growth inhibition in the presence of 25 ug PMID:19503795
- HOM3: null, homozygous diploid, competitive growth PMID:16738548; null, homozygous diploid, systematic mutation set, no growth in the presence of 50 ug/ml doxorubicin; partial growth inhibition in the presence of 25 u PMID:19503795
- RSC2: null, heterozygous diploid, systematic mutation set PMID:24360837
- ALG7: null, heterozygous diploid, systematic mutation set PMID:14718172
- YAR1: null, homozygous diploid, systematic mutation set, no growth in the presence of 25 ug/ml doxorubicin PMID:19503795
- FEN2: null, homozygous diploid, systematic mutation set, slow growth in the presence of 50 ug/ml doxorubicin PMID:19503795
- ISA2: null, homozygous diploid, systematic mutation set, slow growth in the presence of 50 ug/ml doxorubicin PMID:19503795
- SWI1: null, heterozygous diploid, systematic mutation set PMID:14718172
- ECM33: null, homozygous diploid, systematic mutation set, no growth in the presence of 50 ug/ml doxorubicin; slight growth inhibition in the presence of 25 ug PMID:19503795
- RPN4: null, homozygous diploid, competitive growth PMID:16738548
- LST4: null, homozygous diploid, systematic mutation set, no growth in the presence of 50 ug/ml doxorubicin; slight growth inhibition in the presence of 25 ug PMID:19503795
- RPA49: null, homozygous diploid, systematic mutation set, no growth in the presence of 25 ug/ml doxorubicin PMID:19503795; null, homozygous diploid, systematic mutation set PMID:24360837
- PHO2: null, homozygous diploid, systematic mutation set, no growth in the presence of 50 ug/ml doxorubicin; partial growth inhibition in the presence of 25 u PMID:19503795
- ADH1 (alcohol dehydrogenase ADH1): null, homozygous diploid, systematic mutation set, no growth in the presence of 50 ug/ml doxorubicin; partial growth inhibition in the presence of 25 u PMID:19503795
- VPS21: null, homozygous diploid, competitive growth PMID:16738548
- TEF2: null, heterozygous diploid, systematic mutation set PMID:24360837
- YGL218W: null, systematic mutation set, slightly sensitive; 2-10 fold decreased survival relative to wildtype PMID:18056469
- DBP7: null, homozygous diploid, systematic mutation set, no growth in the presence of 50 ug/ml doxorubicin; slight growth inhibition in the presence of 25 ug PMID:19503795
- YHR139C-A: null, heterozygous diploid, systematic mutation set PMID:24360837
- RRP8: null, homozygous diploid, systematic mutation set, slow growth in the presence of 50 ug/ml doxorubicin PMID:19503795
- GGC1: null, homozygous diploid, systematic mutation set, slow growth in the presence of 50 ug/ml doxorubicin PMID:19503795
- SAC1: null, homozygous diploid, systematic mutation set, no growth in the presence of 50 ug/ml doxorubicin; slight growth inhibition in the presence of 25 ug PMID:19503795
- CAR1: null, heterozygous diploid, systematic mutation set PMID:14718172
- RMI1: null, homozygous diploid, systematic mutation set, slow growth in the presence of 50 ug/ml doxorubicin PMID:19503795
- AHP1 (thioredoxin peroxidase AHP1): null, heterozygous diploid, systematic mutation set PMID:14718172
- DYS1: null, heterozygous diploid, systematic mutation set PMID:14718172
- HHF1: null, homozygous diploid, systematic mutation set, no growth in the presence of 50 ug/ml doxorubicin; slight growth inhibition in the presence of 25 ug PMID:19503795
- URA2: null, heterozygous diploid, systematic mutation set PMID:24360837
- SIS2: null, homozygous diploid, competitive growth PMID:16738548; null, homozygous diploid, systematic mutation set, slow growth in the presence of 50 ug/ml doxorubicin PMID:19503795
- FZO1 (mitofusin): null, homozygous diploid, systematic mutation set, slow growth in the presence of 50 ug/ml doxorubicin PMID:19503795
- YDR271C: null, homozygous diploid, systematic mutation set, slow growth in the presence of 50 ug/ml doxorubicin PMID:19503795
- INM2: null, heterozygous diploid, systematic mutation set PMID:14718172
- GPN2: null, heterozygous diploid, systematic mutation set PMID:14718172
- MNN11: null, homozygous diploid, systematic mutation set, slow growth in the presence of 50 ug/ml doxorubicin PMID:19503795
- ELG1: null, homozygous diploid, systematic mutation set, slow growth in the presence of 50 ug/ml doxorubicin PMID:19503795
- HOM2: null, homozygous diploid, competitive growth PMID:16738548; null, homozygous diploid, systematic mutation set, no growth in the presence of 50 ug/ml doxorubicin; partial growth inhibition in the presence of 25 u PMID:19503795
- FLX1: null, systematic mutation set, slightly sensitive; 2-10 fold decreased survival relative to wildtype PMID:18056469
- PHO90: null, heterozygous diploid, systematic mutation set PMID:14718172
- YOR062C (uncharacterized protein): null, heterozygous diploid, systematic mutation set PMID:14718172
- ISF1: null, heterozygous diploid, systematic mutation set PMID:24360837
- GND1: null, systematic mutation set, hypersensitive; 100-1000 fold decrease in survival relative to wildtype PMID:18056469; null, homozygous diploid, systematic mutation set, slow growth in the presence of 50 ug/ml doxorubicin PMID:19503795
- MNN10: null, homozygous diploid, systematic mutation set, no growth in the presence of 50 ug/ml doxorubicin; partial growth inhibition in the presence of 25 u PMID:19503795
- PRP24: null, heterozygous diploid, systematic mutation set PMID:14718172
- MRT4: null, homozygous diploid, systematic mutation set, slow growth in the presence of 50 ug/ml doxorubicin PMID:19503795
- SAM37: null, homozygous diploid, systematic mutation set, slow growth in the presence of 50 ug/ml doxorubicin PMID:19503795
- TRM10: null, homozygous diploid, systematic mutation set, slow growth in the presence of 50 ug/ml doxorubicin PMID:19503795
- DBF2: null, homozygous diploid, systematic mutation set, no growth in the presence of 50 ug/ml doxorubicin; partial growth inhibition in the presence of 25 u PMID:19503795
- VPS33: null, homozygous diploid, systematic mutation set, slow growth in the presence of 50 ug/ml doxorubicin PMID:19503795
- RPL27A: null, homozygous diploid, systematic mutation set, no growth in the presence of 25 ug/ml doxorubicin PMID:19503795
- YDL041W: null, homozygous diploid, systematic mutation set, no growth in the presence of 50 ug/ml doxorubicin; slight growth inhibition in the presence of 25 ug PMID:19503795
- GEF1: null, homozygous diploid, competitive growth PMID:16738548; null, homozygous diploid, systematic mutation set, slow growth in the presence of 50 ug/ml doxorubicin PMID:19503795
- RPL43A: null, homozygous diploid, systematic mutation set, no growth in the presence of 50 ug/ml doxorubicin; slight growth inhibition in the presence of 25 ug PMID:19503795
- ARX1: null, homozygous diploid, systematic mutation set, slow growth in the presence of 50 ug/ml doxorubicin PMID:19503795
- SER1: null, systematic mutation set, slightly sensitive; 2-10 fold decreased survival relative to wildtype PMID:18056469; null, homozygous diploid, systematic mutation set, no growth in the presence of 25 ug/ml doxorubicin PMID:19503795
- SNU71: null, heterozygous diploid, systematic mutation set PMID:14718172
- VMA11: null, systematic mutation set, hypersensitive; 100-1000 fold decrease in survival relative to wildtype PMID:18056469; null, homozygous diploid, systematic mutation set, no growth in the presence of 25 ug/ml doxorubicin PMID:19503795
- ERG6: null, homozygous diploid, systematic mutation set, no growth in the presence of 25 ug/ml doxorubicin PMID:19503795
- YDR433W: null, homozygous diploid, systematic mutation set, no growth in the presence of 50 ug/ml doxorubicin; partial growth inhibition in the presence of 25 u PMID:19503795
- VPS34: null, homozygous diploid, systematic mutation set, no growth in the presence of 25 ug/ml doxorubicin PMID:19503795
- PSR2: null, heterozygous diploid, systematic mutation set PMID:14718172
- ERV41: null, homozygous diploid, systematic mutation set, no growth in the presence of 25 ug/ml doxorubicin PMID:19503795
- SAP30: null, homozygous diploid, systematic mutation set, slow growth in the presence of 50 ug/ml doxorubicin PMID:19503795
- CWH41: null, heterozygous diploid, systematic mutation set PMID:14718172
- NTG2 (bifunctional N-glycosylase/AP lyase NTG2): null, heterozygous diploid, systematic mutation set PMID:14718172
- HEM25: null, homozygous diploid, systematic mutation set, slow growth in the presence of 50 ug/ml doxorubicin PMID:19503795
- KCS1: null, homozygous diploid, systematic mutation set, no growth in the presence of 25 ug/ml doxorubicin PMID:19503795
- ATP5: null, heterozygous diploid, systematic mutation set PMID:14718172; null, homozygous diploid, systematic mutation set, slow growth in the presence of 50 ug/ml doxorubicin PMID:19503795
- PDR5: null, classical genetics PMID:26690737; null, homozygous diploid PMID:26690737
- FET3: null, homozygous diploid, systematic mutation set, slow growth in the presence of 50 ug/ml doxorubicin PMID:19503795
- SLT2: null, homozygous diploid, systematic mutation set, slow growth in the presence of 50 ug/ml doxorubicin PMID:19503795
- SLD7: null, heterozygous diploid, systematic mutation set PMID:14718172
- SPC72: null, homozygous diploid, systematic mutation set, slow growth in the presence of 50 ug/ml doxorubicin PMID:19503795
- RAD57: null, homozygous diploid, competitive growth PMID:16738548; null, systematic mutation set, hypersensitive; 100-1000 fold decrease in survival relative to wildtype PMID:18056469; null, homozygous diploid, systematic mutation set, no growth in the presence of 25 ug/ml doxorubicin PMID:19503795; 2 more
- MHR1 (mitochondrial 54S ribosomal protein mL67 MHR1): null, heterozygous diploid, systematic mutation set PMID:14718172
- GIS1: null, heterozygous diploid, systematic mutation set PMID:14718172
- TYW3: null, heterozygous diploid, systematic mutation set PMID:14718172
- YDR095C: null, heterozygous diploid, systematic mutation set PMID:14718172
- IRC14: null, homozygous diploid, systematic mutation set, slow growth in the presence of 50 ug/ml doxorubicin PMID:19503795
- YOR364W: null, homozygous diploid, systematic mutation set, slow growth in the presence of 50 ug/ml doxorubicin PMID:19503795
- CDC25: null, heterozygous diploid, systematic mutation set PMID:14718172
- NAB6: null, homozygous diploid, competitive growth PMID:16738548; null, homozygous diploid, systematic mutation set, no growth in the presence of 50 ug/ml doxorubicin; partial growth inhibition in the presence of 25 u PMID:19503795; null, heterozygous diploid, systematic mutation set PMID:24360837
- MMS1: null, homozygous diploid, systematic mutation set, no growth in the presence of 25 ug/ml doxorubicin PMID:19503795; null, homozygous diploid, systematic mutation set PMID:24360837
- DAL81: null, homozygous diploid, competitive growth PMID:16738548; null, homozygous diploid, systematic mutation set, slow growth in the presence of 50 ug/ml doxorubicin PMID:19503795
- MSY1: null, homozygous diploid, systematic mutation set, no growth in the presence of 25 ug/ml doxorubicin PMID:19503795
- YOR248W: null, heterozygous diploid, systematic mutation set PMID:14718172
- FSF1: null, homozygous diploid, systematic mutation set, slow growth in the presence of 50 ug/ml doxorubicin PMID:19503795
- TUP1: null, homozygous diploid, systematic mutation set, no growth in the presence of 25 ug/ml doxorubicin PMID:19503795
- CCR4: null, homozygous diploid, competitive growth PMID:16738548; null, homozygous diploid, systematic mutation set, no growth in the presence of 50 ug/ml doxorubicin; partial growth inhibition in the presence of 25 u PMID:19503795
- SPT20: null, homozygous diploid, systematic mutation set, no growth in the presence of 50 ug/ml doxorubicin; slight growth inhibition in the presence of 25 ug PMID:19503795
- PRI2: null, heterozygous diploid, systematic mutation set PMID:14718172
- PAB1: null, heterozygous diploid, systematic mutation set PMID:24360837
- POP2: null, homozygous diploid, systematic mutation set, no growth in the presence of 50 ug/ml doxorubicin; partial growth inhibition in the presence of 25 u PMID:19503795
- ARG56 (bifunctional acetylglutamate kinase/N-acetyl-gamma-glutamyl-phosphate reductase): null, heterozygous diploid, systematic mutation set PMID:14718172
- PSY1: null, heterozygous diploid, systematic mutation set PMID:14718172
- CLB5: null, homozygous diploid, competitive growth PMID:16738548; null, homozygous diploid, systematic mutation set, slow growth in the presence of 50 ug/ml doxorubicin PMID:19503795; null, homozygous diploid, systematic mutation set PMID:24360837
- YPS1: null, homozygous diploid, systematic mutation set, slow growth in the presence of 50 ug/ml doxorubicin PMID:19503795
- MTC4: null, homozygous diploid, systematic mutation set, slow growth in the presence of 50 ug/ml doxorubicin PMID:19503795
